Organism: Mus musculus
Source: Gene Ontology annotations
Aspect: biological process
Evidence codes: IC inferred by curator; IMP mutant phenotype

Genes annotated directly (3):
- Gale (galactose-4-epimerase, UDP): acts upstream of or within, IC (occurs in heart) PMID:14741191; IC (occurs in liver) PMID:14741191
- Galk1 (galactokinase 1): acts upstream of or within, IMP PMID:10915771; IC (occurs in heart) PMID:14741191; IC (occurs in liver) PMID:14741191
- Galt (galactose-1-phosphate uridyl transferase): acts upstream of or within, IMP PMID:11286504; IC (occurs in heart) PMID:14741191; IC (occurs in liver) PMID:14741191

GO term: glycolytic process from galactose
The chemical reactions and pathways resulting in the breakdown of galactose into pyruvate, with the concomitant production of a small amount of ATP.
Identifier: GO:0061623
Parent terms: is a galactose catabolic process; is a glycolytic process through glucose-1-phosphate
